microRNA set: positive regulation of opsonization (GO:1903028)
Species: Mus musculus
Database: miEAA, GO Annotations indirect mature

microRNAs (2):
- mmu-miR-9-5p
- mmu-miR-324-3p
